Organism: Homo sapiens
Source: Probes & Drugs

Targets (5):
- ALDH1A1 (aldehyde dehydrogenase 1 family member A1): biochemical pActivity 4.4
- APOBEC3G (apolipoprotein B mRNA editing enzyme catalytic subunit 3G): biochemical pActivity 5.21
- IMPA1 (inositol monophosphatase 1): biochemical pActivity 5.0
- POLB (DNA polymerase beta): biochemical pActivity 4.55
- RORC (RAR related orphan receptor C): biochemical pActivity 5.08

Compound: WAY-297254
